Gene list: PMC7448569 F4
Species: Homo sapiens
Database: Enrichr library PFOCR Pathways 2023
Study: PMC7448569
Set type: genes read from a pathway figure of a published paper
Resource: https://pfocr.wikipathways.org/

Genes (25):
- ATM (ATM serine/threonine kinase)
- BCR (BCR activator of RhoGEF and GTPase)
- BLNK (B cell linker)
- BTK (Bruton tyrosine kinase)
- CD14 (CD14 molecule)
- CD40 (CD40 molecule)
- CNTF (ciliary neurotrophic factor)
- DAO (D-amino acid oxidase)
- ELL (elongation factor for RNA polymerase II)
- LAT (linker for activation of T cells)
- LBP (lipopolysaccharide binding protein)
- LTA (lymphotoxin alpha)
- LTB (lymphotoxin beta)
- NGF (nerve growth factor)
- NLK (nemo like kinase)
- PARP1 (poly(ADP-ribose) polymerase 1)
- RELB (RELB proto-oncogene, NF-kB subunit)
- SYK (spleen associated tyrosine kinase)
- TIRAP (TIR domain containing adaptor protein)
- TNF (tumor necrosis factor)
- TOE1 (target of EGR1, exonuclease)
- TRADD (TNFRSF1A associated via death domain)
- TRAF2 (TNF receptor associated factor 2)
- TRAF3 (TNF receptor associated factor 3)
- TRAF6 (TNF receptor associated factor 6)
